Organism: Xenopus tropicalis
Source: Gene Ontology annotations
Aspect: biological process
Evidence codes: IBA biological aspect of ancestor; ISS sequence or structural similarity

Genes annotated directly (2):
- vcp (valosin containing protein): acts upstream of or within, ISS | involved in, IBA
- tecpr1 (tectonin beta-propeller repeat containing 1): acts upstream of or within, ISS | involved in, IBA

Genes annotated directly: involved in, IBA (17):
- afg2b (AFG2 AAA ATPase homolog B)
- atg12 (autophagy related 12)
- epg5 (ectopic P-granules autophagy protein 5 homolog)
- gabarap (GABA(A) receptor-associated protein)
- gabarapl1 (GABA(A) receptor-associated protein like 1)
- gabarapl2 (GABA(A) receptor-associated protein like 2)
- lamp2 (lysosomal-associated membrane protein 2)
- lix1 (limb and CNS expressed 1)
- lix1l (limb and CNS expressed 1 like)
- LOC100496229 (microtubule-associated proteins 1A/1B light chain 3C)
- map1lc3a (microtubule associated protein 1 light chain 3 alpha)
- map1lc3b (microtubule associated protein 1 light chain 3 beta)
- map1lc3c (microtubule associated protein 1 light chain 3 gamma)
- mfsd8 (major facilitator superfamily domain containing 8)
- rubcnl (RUN and cysteine rich domain containing beclin 1 interacting protein like)
- snx14 (sorting nexin 14)
- vps39 (VPS39 HOPS complex subunit)

Further genes annotated to more specific terms (1):
atg14

GO term: autophagosome maturation
Removal of PI3P and Atg8/LC3 after the closure of the phagophore and before the fusion with the endosome/lysosome (e.g. mammals and insects) or vacuole (yeast), and that very likely destabilizes other Atg proteins and thus enables their efficient dissociation and recycling.
Identifier: GO:0097352
Synonyms: autophagic vacuole fusion; autophagic vacuole maturation
Parent terms: is a protein-containing complex disassembly; part of macroautophagy
Child terms with annotated genes: autophagosome membrane docking (1)
